Organism: Homo sapiens
Source: miEAA, miRTarBase mature

microRNAs (1):
- hsa-miR-186-5p

microRNA set: RNF113A
